Organism: Gallus gallus
Source: Gene Ontology annotations
Aspect: cellular component
Evidence codes: IEA electronic annotation

Genes annotated directly (3):
- FCHSD1 (FCH and double SH3 domains 1): colocalizes with, IEA
- SPTAN1 (spectrin alpha, non-erythrocytic 1): located in, IEA
- SPTBN1 (spectrin beta, non-erythrocytic 1): located in, IEA

GO term: cuticular plate
A dense network of actin filaments found beneath the apical cell surface of hair cells, and into which stereocilia are inserted.
Identifier: GO:0032437
Parent terms: is a cellular anatomical structure; part of cortical actin cytoskeleton
